Organism: Homo sapiens
Source: Harmonizome dataset Pathway Commons Protein-Protein Interactions
Set type: interacting protein
Association: protein-protein associations from low-throughput or high-throughput protein-protein interaction data
Measurement: association by data aggregation

Genes (54):
CEP170, CNMD, MAX, KNDC1, PTPN14, ASPM, NRXN1, ATAD3B, RIMS2, DOCK7, MYC, NRXN3, CSPP1, MICALL2, IQCE, LMNA, RAB11FIP5, SDK1, CTNND2, PABIR2, RCOR3, IK, ROBO2, MFGE8, CST3,
TTN, CAVIN1, SEC31B, TUBA4A, XDH, SCO2, RIN3, TUT4, HSPA8, XYLT1, ARSB, SPEG, PKP4, MIPEP, UBA52, CAVIN3, LRPPRC, RAD21, LMO7, MLH3, NAV2, IKZF2, KIF25, AMOTL2, ADGRB1,
NLRX1, SPATA31E1, IL4R, ERBIN

Set: PDZD2
PDZ domain containing 2. Proteins containing PDZ domains have been shown frequently to bind the C-termini of transmembrane receptors or ion channels. They have also been shown to bind to other PDZ domain proteins and could possibly be involved in intracellular signalling. The protein encoded by this gene contains six PDZ domains and shares sequence similarity with pro-interleukin-16 (pro-IL-16). Like pro-IL-16, the encoded protein localizes to the endoplasmic reticulum and is thought to be cleaved by a caspase to produce a secreted peptide containing two PDZ domains. In addition, this gene is upregulated in primary prostate tumors and may be involved in the early stages of prostate tumorigenesis. [provided by RefSeq, Jul 2008] (NCBI Entrez Gene Database, 23037)
Link: http://www.ncbi.nlm.nih.gov/gene/23037
